microRNA set: GGUGCAU
Species: Gallus gallus
Database: miEAA, miRBase Seed family mature

microRNAs (1):
- gga-miR-6551-5p
